Set: Familial congenital nasolacrimal duct obstruction ORPHA:451612
Species: Homo sapiens
Database: Enrichr library Orphanet Augmented 2021
Set type: genes associated with a disease
Resource: http://www.orphadata.org/

Genes (101):
- ADCY6 (adenylate cyclase 6)
- AFDN (afadin, adherens junction formation factor)
- AGRN (agrin)
- AIF1L (allograft inflammatory factor 1 like)
- AMOTL2 (angiomotin like 2)
- ARHGAP39 (Rho GTPase activating protein 39)
- ARHGEF16 (Rho guanine nucleotide exchange factor 16)
- B4GALT2 (beta-1,4-galactosyltransferase 2)
- BCAR1 (BCAR1 scaffold protein, Cas family member)
- C1orf226 (chromosome 1 open reading frame 226)
- CAMSAP2 (calmodulin regulated spectrin associated protein family member 2)
- CAMSAP3 (calmodulin regulated spectrin associated protein family member 3)
- CASKIN2 (CASK interacting protein 2)
- CD276 (CD276 molecule)
- CDR2L (cerebellar degeneration related protein 2 like)
- CDS1 (CDP-diacylglycerol synthase 1)
- CELSR2 (cadherin EGF LAG seven-pass G-type receptor 2)
- CEP170B (centrosomal protein 170B)
- CGN (cingulin)
- CKMT1A (creatine kinase, mitochondrial 1A)
- CKMT1B (creatine kinase, mitochondrial 1B)
- CLDN12 (claudin 12)
- CNOT12 (CCR4-NOT transcription complex subunit 12)
- CTNND1 (catenin delta 1)
- CXADR (CXADR cell adhesion molecule)
- DAB2IP (DAB2 interacting protein)
- DAG1 (dystroglycan 1)
- DDR1 (discoidin domain receptor tyrosine kinase 1)
- DHCR24 (24-dehydrocholesterol reductase)
- DLG5 (discs large MAGUK scaffold protein 5)
- DSG2 (desmoglein 2)
- EFNB3 (ephrin B3)
- ENAH (ENAH actin regulator)
- EPB41L1 (erythrocyte membrane protein band 4.1 like 1)
- EPB41L4B (erythrocyte membrane protein band 4.1 like 4B)
- FAT1 (FAT atypical cadherin 1)
- FGFR3 (fibroblast growth factor receptor 3)
- FJX1 (four-jointed box kinase 1)
- FNBP1L (formin binding protein 1 like)
- FRAS1 (Fraser extracellular matrix complex subunit 1)
- GNG12 (G protein subunit gamma 12)
- GOLGA2P7 (GOLGA2 pseudogene 7)
- GTF2IRD1 (GTF2I repeat domain containing 1)
- HS6ST2 (heparan sulfate 6-O-sulfotransferase 2)
- IGSF3 (immunoglobulin superfamily member 3)
- INPP5J (inositol polyphosphate-5-phosphatase J)
- JPH1 (junctophilin 1)
- KCTD3 (potassium channel tetramerization domain containing 3)
- LAMA5 (laminin subunit alpha 5)
- LAPTM4B (lysosomal protein transmembrane 4 beta)
- LGR4 (leucine rich repeat containing G protein-coupled receptor 4)
- LRIG3 (leucine rich repeats and immunoglobulin like domains 3)
- LRP11 (LDL receptor related protein 11)
- LRP4 (LDL receptor related protein 4)
- LRP6 (LDL receptor related protein 6)
- LYPD6 (LY6/PLAUR domain containing 6)
- MAGI1 (membrane associated guanylate kinase, WW and PDZ domain containing 1)
- MARK1 (microtubule affinity regulating kinase 1)
- MEX3A (mex-3 RNA binding family member A)
- MID1 (midline 1)
- MMP15 (matrix metallopeptidase 15)
- NCKAP1 (NCK associated protein 1)
- NCS1 (neuronal calcium sensor 1)
- NHSL3 (NHS like 3)
- NR2F6 (nuclear receptor subfamily 2 group F member 6)
- OBSL1 (obscurin like cytoskeletal adaptor 1)
- PACSIN3 (protein kinase C and casein kinase substrate in neurons 3)
- PARD3 (par-3 family cell polarity regulator)
- PCGF2 (polycomb group ring finger 2)
- PLXNB1 (plexin B1)
- PTGFRN (prostaglandin F2 receptor inhibitor)
- PTPN21 (protein tyrosine phosphatase non-receptor type 21)
- PTPRF (protein tyrosine phosphatase receptor type F)
- PTPRU (protein tyrosine phosphatase receptor type U)
- RAI14 (retinoic acid induced 14)
- RBFOX2 (RNA binding fox-1 homolog 2)
- RHBDF1 (rhomboid 5 homolog 1)
- RHOV (ras homolog family member V)
- RTKN (rhotekin)
- SCD (stearoyl-CoA desaturase)
- SDC1 (syndecan 1)
- SEMA3F (semaphorin 3F)
- SEZ6L2 (seizure related 6 homolog like 2)
- SHROOM2 (shroom family member 2)
- SHROOM3 (shroom family member 3)
- SPTBN2 (spectrin beta, non-erythrocytic 2)
- SYT7 (synaptotagmin 7)
- TANC1 (tetratricopeptide repeat, ankyrin repeat and coiled-coil containing 1)
- TEAD1 (TEA domain transcription factor 1)
- TEAD3 (TEA domain transcription factor 3)
- TEAD4 (TEA domain transcription factor 4)
- TJP1 (tight junction protein 1)
- TMEM132A (transmembrane protein 132A)
- TMEM54 (transmembrane protein 54)
- TOM1L1 (target of myb1 like 1 membrane trafficking protein)
- UNC13B (unc-13 homolog B)
- VANGL2 (VANGL planar cell polarity protein 2)
- VWA1 (von Willebrand factor A domain containing 1)
- WWC1 (WW and C2 domain containing 1)
- YAP1 (Yes1 associated transcriptional regulator)
- ZNRF3 (zinc and ring finger 3)
